MTMR7 (Homo sapiens): relations recorded in curated interaction databases

MTMR7 interacts with ADSL (BioGRID) [PMID 27432908]; ALDH3A2 (BioGRID) [PMID 28675297]; APOLD1 (BioGRID) [PMID 27432908]; AURKA (BioGRID) [PMID 27432908]; CALML3 (BioGRID) [PMID 33961781]; CAMSAP3 (BioGRID) [PMID 27432908]; CCDC6 (BioGRID) [PMID 27432908]; CCNH (IntAct/BioGRID) [PMID 25659891, 27880917, 32296183]; CCT5 (BioGRID) [PMID 28675297]; CCT7 (BioGRID) [PMID 28675297]; CDC42BPB (BioGRID) [PMID 27432908]; CORO1B (BioGRID) [PMID 27432908]; CTBP1 (BioGRID) [PMID 27432908]; CTBP2 (BioGRID) [PMID 27432908]; CTNND1 (BioGRID) [PMID 27432908]; CYTH2 (BioGRID) [PMID 27432908]; CYTH3 (BioGRID) [PMID 27432908]; DNAJC11 (BioGRID) [PMID 28675297]; DOCK7 (BioGRID) [PMID 27432908]; FKBP5 (BioGRID) [PMID 28675297]; GFM1 (BioGRID) [PMID 28675297]; GFPT1 (BioGRID) [PMID 28675297]; GNAI2 (BioGRID) [PMID 28675297]; GNB2 (BioGRID) [PMID 27432908]; GTF2I (BioGRID) [PMID 27432908].
MTMR7 interacts with HAUS1 (BioGRID) [PMID 27432908]; HNRNPC (IntAct/BioGRID) [PMID 25659891, 28514442]; HSPD1 (BioGRID) [PMID 28675297]; HUWE1 (BioGRID) [PMID 28675297]; MIA3 (IntAct/BioGRID) [PMID 28514442, 33961781]; MRPS34 (BioGRID) [PMID 27432908]; MTHFD1L (BioGRID) [PMID 27432908, 28675297]; MTMR4 (BioGRID) [PMID 28675297]; MTMR6 (IntAct/BioGRID) [PMID 28514442, 28675297, 33961781]; MTMR8 (IntAct/BioGRID) [PMID 28514442, 33961781]; MTMR9 (IntAct/BioGRID/HPRD) [PMID 12890864, 25416956, 25659891, 27880917, 28514442, 29892012 and 3 more]; NUDC (BioGRID) [PMID 28675297]; PCM1 (BioGRID) [PMID 27432908]; PPP5C (BioGRID) [PMID 28675297]; RALGAPA2 (IntAct/BioGRID) [PMID 28514442, 33961781]; RARS1 (BioGRID) [PMID 27432908]; RB1 (BIND) [PMID 9495340]; RET (BioGRID) [PMID 27432908]; RPS10P5 (BioGRID) [PMID 27432908]; S100A2 (BioGRID) [PMID 33961781]; SAV1 (BioGRID) [PMID 27432908]; SLC27A4 (BioGRID) [PMID 28675297]; SLC3A2 (BioGRID) [PMID 28675297]; SOAT1 (BioGRID) [PMID 27432908]; STIP1 (BioGRID) [PMID 28675297].
MTMR7 interacts with STK3 (BioGRID) [PMID 27432908]; STXBP3 (IntAct/BioGRID) [PMID 25659891, 27880917]; TMTC3 (BioGRID) [PMID 28675297]; TSR3 (IntAct/BioGRID) [PMID 28514442, 33961781]; UBR5 (BioGRID) [PMID 28675297]; UGGT1 (BioGRID) [PMID 28675297]; VCP (BioGRID) [PMID 28675297]; VIPAS39 (IntAct/BioGRID) [PMID 25659891, 27880917]; VPS16 (BioGRID) [PMID 27432908]; VPS33A (BioGRID) [PMID 27432908]; VPS33B (IntAct/BioGRID) [PMID 25659891, 27880917]; WARS1 (BioGRID) [PMID 28675297]; XRCC4 (BioGRID) [PMID 27432908]; YEATS4 (IntAct/BioGRID) [PMID 25659891, 27432908, 27880917].